Organism: Homo sapiens
Source: ChEA3 tissue library, ovary
Content: genes co-expressed with the factor in samples of this tissue

Co-expressed genes (300):
RP13-512J5.1 AC005682.6 CYCSP24 PIGCP1 MSMP HS6ST2 MRPS35P3 GOLGA1 AC004453.8 RP11-272L13.4 ATXN7L2 AC013268.3 CCDC17 RP11-451F14.1 ZFY MTCYBP32 RP11-424E7.6 RP13-39P12.2 OR14A16 PPM1J HEY1 AP000351.3 DUSP21 RP3-343K2.4 RP11-570P14.1
CTC-303L1.1 SPINK13 OR52U1P MFAP1P1 SPANXN5 YME1L1P1 GS1-531I17.2 RP11-136I14.3 ZSWIM5P3 APOOP3 PABPC1P9 MARK3P3 RP11-3M1.3 PSMA2P1 CCDC150P1 DCAF13P1 OTOR MTCO2P21 TRBV5-1 MRPL53P1 RP11-248J23.5 RP11-108N13.1 RAB28P5 RP11-188I24.1 LILRP2
HSPA8P3 TMED10P2 RNF32 AC010150.1 RPL31P52 RP11-453E17.4 CTD-2356P16.6 RP4-633I8.3 RP11-532L16.1 RP11-1094M14.7 RP11-260N14.1 RP11-403P17.5 BMPR1AP1 RP13-383K5.4 HTR2A CFAP45 RP11-190A12.7 ST13P5 SALL3 RP11-340M11.1 RP11-9J18.1 MTND3P10 AC006335.11 PTMAP2 RP1-3E10.2
HOXB4 RP11-114H7.1 NRDE2 RP11-467L19.11 MTND5P19 AC010900.2 FRG1KP SEPHS1P7 RP11-437B10.1 AC073150.6 RP11-93M12.1 RP3-455H14.1 FAM47DP RP11-686D22.10 GS1-124K5.10 P3H4 PRSS42P RP11-308D16.1 HDX MTND4P35 RP11-425L10.1 RPL35P2 VDAC1P5 AC003989.4 ARL14EPL
FTH1P11 MIPEPP3 AKAP4 HEMGN ZNF547 INHCAP RP11-618P13.1 OR14K1 CTA-246H3.11 MTARC1 BTF3P12 ZIK1P1 RP4-740C4.5 AQP7P1 CTXND1 SEPHS1P6 RP11-347C18.1 PSMB3P2 SUDS3P1 AC016734.2 PRRT1 NFYA SLC22A5 RP11-141P6.1 BNIP3P42
TSPYL2 SPRED2 HOXA11 C10orf90 CTD-3030D20.1 TESC AC034198.7 RP11-495P10.9 GCNT2P1 MTCO2P27 AC084219.2 RP11-284B18.3 RP11-137N23.1 CTD-2049O17.1 RSL24D1P8 PARVB ASB9P1 RP11-603B24.6 MARK2P8 LMO2 RP11-463D19.2 CTD-2010I16.1 ZNF887P AC092610.12 PCDHGC5
TATDN2P2 RP3-407E4.3 GAL3ST2 NR2C2 SPATA31E3P NRF1 KDM4D UCN2 ASIC2 DDX18P5 REEP2 SLC24A3 RNF25 ZNF81 RP11-460N20.4 CTD-2140B24.4 RP13-177J6.1 RP13-177J6.2 SRRM2 RERE SPAG6 AKR1B1P1 TNNT2 RP11-326L17.1 AC093162.5
CYP17A1 TSSK4 SLC7A5 MAP4 GPR85 RP1-228P16.1 RP11-589C21.1 AC064850.4 SIGLEC7 TLCD5 DRD2 UBE2D1 TEX21P PRH2 AC087163.2 ITPRIPL1 NBPF8 RP11-524C21.1 SSR4P1 UBASH3A AMIGO1 ELMO1 LRRC27 RAC1P4 DDX59
ILF2P1 FP325317.1 MPIG6B KCNJ18 CH17-140K24.5 AC114776.1 FGF22 CTC-756D1.1 AC006987.4 SEC14L1P1 RCOR3 SZRD1 GAGE1 RP11-38J22.2 RP11-22B23.2 MIER2 RP11-30L15.4 ZNF233 CNTROB NUBPL MIEF1 LENEP USP17L8 APC2 PDCD11
AC068134.10 C9orf153 RP11-123N4.4 KIAA1549 CLEC6A RP11-395C17.1 ZDHHC11 ALX3 RP11-162O14.1 RP11-162O14.2 PCDHB17P SYDE1 RP11-177A2.5 ZNF142 ZNF749 SLC12A3 IL20RB ADIG ZNF337 RP11-347C18.4 EGFR MBTPS2 RP11-50B3.1 ZSCAN20 PHB1P9
CAMKK1 CADM3 SPX PLCL2 RP11-432M8.9 CYB561A3 TOMM40 ESRRB ZNF77 APOBEC3G RP11-597A11.4 NUCLEOLIN SUPT6H RP11-77H9.1 NCR3LG1 CYCSP10 RP11-562I5.2 TAS2R6P CTB-75G16.1 RAET1K AL772307.1 GNB1L RIN1 FAM124B MSTO2P
ANKRD9 BTN2A3P DDX46 ADAT1 RPS4XP22 XPO6 GOLGA8O RGP1 YBX2P1 LIMCH1 RAI14 EIF4E2 ZNF969P FAM156A KRT18P29 RTBDN AL365202.1 RPS20P22 TPST2P1 RP4-559A3.7 FAM86B3P RP11-47G11.2 RP11-161H23.10 GLP2R SLC39A3

Transcription factor: LHX4 (LIM homeobox 4)
